Organism: Rattus norvegicus
Source: Gene Ontology annotations
Aspect: molecular function
Evidence codes: IBA biological aspect of ancestor; IDA direct assay; IEA electronic annotation; IMP mutant phenotype; ISO sequence orthology; ISS sequence or structural similarity

Genes annotated directly (11):
- Tpcn2 (two pore segment channel 2): enables, IEA; ISO
- Scnn1a: contributes to, IBA | enables, IEA
- Grin1 (glutamate ionotropic receptor NMDA type subunit 1): enables, ISS; ISO
- Asic3 (acid sensing ion channel subunit 3): enables, IDA PMID:9261094; IMP PMID:9261094; IEA
- Tpcn1 (two pore segment channel 1): enables, ISS; IEA; ISO
- Scnn1b: contributes to, IMP PMID:9118951; IBA | enables, IMP PMID:11773057; IDA PMID:16172119; IEA
- Scnn1g: contributes to, IMP PMID:9118951; IBA | enables, IMP PMID:11773057; IEA
- Asic2 (acid sensing ion channel subunit 2): contributes to, IBA | enables, IEA; ISO
- Asic1 (acid sensing ion channel subunit 1): contributes to, IBA | enables, IEA
- Asic5 (acid sensing ion channel subunit family member 5): enables, IDA PMID:12050153; IMP PMID:34549327
- Asic4 (acid sensing ion channel subunit family member 4): contributes to, IBA

Shown not to apply (1):
- Asic5 : enables, ISO

Complexes and other annotated entities (1):
- Amiloride-sensitive sodium channel complex, alpha-beta-gamma: enables, IDA PMID:17562820

Further genes annotated to more specific terms (6):
- Grik1 (glutamate ionotropic receptor kainate type subunit 1)
- Grik5 (glutamate ionotropic receptor kainate type subunit 5)
- Grik4 (glutamate ionotropic receptor kainate type subunit 4)
- Grik3 (glutamate ionotropic receptor kainate type subunit 3)
- Gria2 (glutamate ionotropic receptor AMPA type subunit 2)
- Grik2 (glutamate ionotropic receptor kainate type subunit 2)

GO term: ligand-gated sodium channel activity
Enables the transmembrane transfer of a sodium ion by a channel that opens when a specific ligand has been bound by the channel complex or one of its constituent parts.
Identifier: GO:0015280
Parent terms: is a sodium channel activity; is a ligand-gated monoatomic cation channel activity
Child terms with annotated genes: kainate selective glutamate receptor activity (6); pH-gated sodium channel activity (2)
